Organism: Homo sapiens
Source: miEAA, miRPathDB GO Biological process mature

microRNAs (1):
hsa-miR-153-3p

microRNA set: dopamine transport
